Organism: Homo sapiens
Source: miEAA, isomiRdb Tissue specific mature

microRNAs (9):
- hsa-miR-421
- hsa-miR-302f
- hsa-miR-653-5p
- hsa-miR-130b-5p
- hsa-miR-128-3p
- hsa-miR-25-3p
- hsa-miR-342-5p
- hsa-miR-25-5p
- hsa-miR-155-5p

microRNA set: bone marrow specific
